pICln-Sm protein complex
Schizosaccharomyces pombe, Gene Ontology annotations

A protein complex that contains pICln (CLNS1A) and several Sm proteins, including SmD1, SmD2, SmE, SmF, and SmG.

Identifier: GO:0034715
Synonyms: 6S pICln complex
Parent terms: is a Sm-like protein family complex; part of cytoplasm
Aspect: cellular component
Evidence codes: IBA biological aspect of ancestor

Genes annotated directly: part of, IBA (5):
- saf5 (protein saf5)
- smd1 (Sm snRNP core protein Smd1)
- smd2 (Sm snRNP core protein Smd2)
- sme1 (Sm snRNP core protein Sme1)
- smf1 (Sm snRNP core protein Smf1)
